Organism: Homo sapiens
Source: ChEA3 tissue library, cervix
Content: genes co-expressed with the factor in samples of this tissue

Co-expressed genes (300):
INF2 FMNL1 DENND1A ADARB2 METRNL CSNK1E ITPRIP ARHGEF16 MCF2L METTL25B OLFM1 SETDB1 CMIP MTUS2 PRKCE QRFP PLCD3 CASP9 SLC23A1 GRAMD1B OSBPL10 TBXT JADE2 ERGIC1 CARD14
CLK3 HR CRB2 KLHL25 CYFIP2 RPTOR PCID2 ANK1 COL25A1 RP11-49I11.2 LAGE3P1 SLC8A3 ALPL CDHR5 CUL4A ADAMTSL4 SYNPO BRD4 SSU72 PI4K2A CSTPP1 PHGDH KATNB1 TRIP13 TRAF2
AVPI1 CH17-124M20.1 COX6B2 FOXC2 BAG1 CFAP74 TMEM190 PLEKHH1 BNIPL RAPSN PRR13P4 TSC2 CELA2B SPCS2P3 MTRNR2L11 MINDY1 GP1BA RP11-739N20.3 OVCH1 ANKLE2 SPDYE2B EXOC3 TMEM120B MATN4 AC073657.1
WWC1 FZR1 LUZP2 RP11-769N21.2 RP13-672B3.5 COLEC11 MED28P1 ANXA9 GS1-124K5.9 COL9A3 ALX4 ADGRL1 KRT8P29 SPATA32 SOWAHD AC064836.3 RP11-179H18.8 CNTN2 TTC7A BICD1P1 FCF1P6 MLXIPL RP11-618M23.1 FOXP4 SCARA5
RAB20 RP11-553L6.3 RP11-472E5.3 UNC13D RP11-294L11.1 SCN3B MLLT1 PHOX2B GSTO2 GOLGA2P4 RP11-295B17.6 CELA2A AC073072.6 GNAL WDR25 PACS1 RP11-391L3.5 AACSP1 GHSR GNAT1 PCDH17 NDUFB8P2 FNDC7 SLC9A5 LONP1
COP1P1 RP11-849F2.7 EDC3 CCDC97 CFAP141 TGM6 RP11-713C19.1 RCC2P8 RP11-534P19.1 SLCO1C1 PHF19 ITIH2 MAMSTR RP11-639E23.1 RP11-255B23.1 KIFC3 DNAH17 BRD9 IFNA7 RP11-712L6.8 AKR1B1P6 GABRR1 BCL3 C10orf62 MOCOS
GALNT2 RP11-313H3.1 RAB3C SPATA31G1 GSE1 TPRKBP1 MKI67P1 KIF17 HTT NDUFB10P1 PROZ ADGRG1 RP11-201O14.2 PRKCZ MAP2K3 RP11-158M2.6 COBL OR5AU1 ODF4 RP5-930J4.5 KRT18P35 FOXL1 GNAI2P2 KRABD2 AK3P5
MPL RP11-681L4.2 ACY1 GCNT7 INTS1 TENM1 SLC6A13 TEX101 STKLD1 RPL7P35 RP11-184C23.4 CAPN12 TMEM86B CTC-311G1.2 TNN RP11-462D18.2 UCN2 OR2AE1 CABLES2 ITIH1 NATP OTP RP11-75N20.2 SLC7A11 MGAT4C
RBPJL RP11-1167A19.6 TPPP ABCG8 KLHL35 MTCO2P5 TMBIM7P IFNWP15 MROH2A RP11-407N17.2 EVA1C NFIC DRD3 TRPC7 DBX1 CLEC16A CTD-2552B11.3 LA16C-306E5.1 IFNA10 FHL2 KRT8P28 TKTL2 SMARCA4 CTD-2105E13.6 AC020550.7
EMX1 IFNWP9 AFAP1 ANKLE1 RP11-235P11.1 RP11-203I16.7 KARS1P2 CARS2 VARS1 DUXAP6 RASIP1 RP4-597N16.1 CUX1 NUAK2 EPHX3 SLC12A7 PGS1 MGAT5B KLB RPS15AP7 NECTIN4-AS1 ASS1P5 CTD-2233C11.3 BIRC7 GARIN2
RP11-681L4.1 DENND2B CTC-311G1.1 CMKLR2 CACNG5 AC010970.2 COL23A1 PIGPP2 FCAMR TTC24 FNDC9 ZNF587P1 RP4-713B5.2 RP11-21I4.3 BCAR3 ITGB1BP2 RFKP2 WDR95P GS1-124K5.10 ESRRG PRAG1 RP11-383B24.3 PKLR CDC50CP CPM
RP11-294J22.5 CAND2 RP11-215P8.1 CKB AP001425.14 CRTC1 THEMIS3P NCKIPSD TUBD1 VHLL MRPL24 AC008759.1 RP1-182O16.2 ELOA2 PLCB4 F9 RP11-402L5.2 CTA-313A17.5 PITPNC1 DUSP4 AC005477.1 TP53TG5 SYF2P2 SLCO4A1 GRTP1

Transcription factor: GTF2IRD1 (GTF2I repeat domain containing 1)
